Organism: Mus musculus
Source: singleCellBase
Tissue: Ear

Markers, PMID 31204303 (7):
Mfap5, Snhg6, Pgf, Cilp, Clec3b, Vtn, Mmp11

Markers, PMID 32351546 (3):
- Col1a2 (collagen, type I, alpha 2)
- Egfl7 (EGF-like domain 7)
- Flt4 (FMS-like tyrosine kinase 4)

Markers, PMID 32351546 (3):
Col1a3, Egfl7, Flt1

Markers, PMID 32351546 (2):
- Col1a4
- Rgs5 (regulator of G-protein signaling 5)

Markers, PMID 32351546 (2):
- Col1a5
- Mlana (melan-A)

Cell type: Stromal cells, Ear
Subtypes: Vascular Endothelial cellss; Lymphatic Endothelial cellss; Pericytes; Melanocytes
Papers: Defective Tmprss3-Associated Hair Cell Degeneration in Inner Ear Organoids | Single-Cell Transcriptomes Reveal a Complex Cellular Landscapein the Middle Ear and Differential Capacities for Acute Responseto Infection
